Transcription factor: SOX18 (SRY-box transcription factor 18)
Species: Homo sapiens
Database: ChEA3 tissue library, lung
Content: genes co-expressed with the factor in samples of this tissue

Co-expressed genes (300):
RASIP1, CLEC14A, CDH5, MMRN2, BCL6B, CLDN5, ROBO4, HSPA12B, RAMP2, CCL14, SOX17, ARHGEF15, ACVRL1, C1QTNF5, SCARF1, GJA4, CLEC3B, EFCC1, PCDH12, ERG, CD34, ADGRL4, KANK3, LYVE1, ADCY4,
CYYR1, SLCO2A1, GIMAP8, ENG, NXPH3, CA4, DLL4, AOC3, ACE, C1orf115, LTBP4, EXOC3L1, LMO2, NOTCH4, PRX, FGD5, HYAL2, AFAP1L1, AQP1, CBX7, SEMA3G, PLVAP, CLEC1A, PALD1, EDNRB,
GALNT18, CD93, SYNPO, GPIHBP1, TEK, EMCN, PTPRB, SPARCL1, EGFL7, TNS2, TNFSF12, PRELP, DIPK2B, LHFPL6, MGAT3, S1PR1, TIMP3, LIMS2, SCN4B, CALCRL, TMEM204, ABI3BP, EPAS1, NPR1, LMCD1,
KCNK3, HLX, LDB2, CASKIN2, VEGFD, FLT4, VWF, JAM2, CHRDL1, RHOJ, FLT1, ARAP3, TNS1, SLIT3, TIE1, IL33, ARHGAP31, TNXB, RASL12, SOX7, KDR, SH2D3C, A2M, LCN6, NBL1,
VIPR1, DEPP1, RAI2, PECAM1, PCDHB4, LRRC32, CX3CL1, SPOCK2, ENPP2, OR2S1P, ACKR1, CCL21, DPT, FHL5, SERPING1, HLA-E, FAM107A, HEYL, ADH1B, APOL3, THBD, ADAMTSL2, SELENOP, CCDC85A, SFTPC,
TBX4, PLXND1, PODXL, FZD4, PLEKHO2, TGFBR2, CLIC2, ITM2B, SPRY1, FHL1, TSPAN12, SOD3, KANK2, SHANK3, ST6GALNAC6, CCM2L, CMKLR1, DOCK6, C1QTNF7, GPC3, RGCC, HEG1, CASP12, SASH1, MAOB,
MAMDC2, NPNT, THSD1, MGP, COL6A6, TAMALIN, AEBP1, PMP22, DKK2, EMP2, TNNC1, CTSO, SHE, SH3BP5, ZBTB4, PLA1A, ECM2, AC255361.1, FAM162B, VASH1, RPS6KA2, GIMAP6, AGER, GSN, GRK5,
CLIC5, CGNL1, RAMP3, ARRB1, TMEM100, ANOS1, UPK3B, SHROOM4, SEMA6A, TMT1A, FCGRT, RGS5, F8, FIBIN, SORBS3, FBLN1, HIGD1B, ABCA8, ECSCR, MTARC2, PCDH17, CYBRD1, TSPAN7, HYAL1, PLSCR4,
GRIA1, SNX1, ADARB1, GPX3, SFTPA1, MYH11, FAM13C, GDF10, C7, PLPP3, MAP3K3, HDAC7, SLC39A8, RIPOR1, KCTD12, PDGFB, RAPGEF3, BST2, GATA2, NHERF2, STXBP6, CPA3, FMO2, PLXNA2, PDPN,
ADAMTS7P3, TGM2, SERPINB6, DCHS1, CPNE2, BTNL9, CD4, SUSD2, SFTPA2, SPON1, KL, SLC6A4, IGSF10, GIPC2, APLN, PODN, PAPSS2, CAMKK2, TLE2, TMEM109, MMP28, RERG, LAPTM4A, MAP3K6, LUM,
IL1R1, CEBPD, KCNA5, SUSD6, CDK9, CTDSP2, CAT, LEPR, HSPB8, ADAMTS8, MYRIP, STX12, PLPP1, SH3D19, PDZD2, MYH10, ENTREP1, HEY1, INMT, SOCS3, LGI4, GPR4, CACNA2D2, DACH1, MCAM,
ADPRH, ALDH2, PTPN21, MAN1A1, CALCOCO1, IL3RA, CXCL12, PRKCE, GNA14, NOTCH1, LMTK1, TMEM74B, SMAD7, RAPGEF4, TMEM125, ATOH8, FOXO4, STAT6, EGFL6, PREX2, DNASE1L3, CTDSP1, TCF15, DAAM2, SLC15A3
